Organism: Caenorhabditis elegans
Source: WormEnrichr library GO Biological Process 2018
Set type: genes annotated to a Gene Ontology biological process

Genes (18):
pmk-3, let-756, crml-1, slt-1, cebp-1, mab-20, mig-32, clec-38, rpm-1, rig-6, unc-40, smp-1, smp-2, unc-53, hlh-3, plx-1, mak-2, dlk-1

Gene set: regulation of axon extension involved in axon guidance (GO:0048841)
